Organism: Xenopus tropicalis
Source: Gene Ontology annotations
Aspect: cellular component
Evidence codes: IBA biological aspect of ancestor; IEA electronic annotation; ISS sequence or structural similarity

Genes annotated directly (3):
- bop1 (BOP1 ribosomal biogenesis factor): part of, IEA; IBA
- pes1 (pescadillo ribosomal biogenesis factor 1): part of, ISS; IEA
- wdr12 (WD repeat domain 12): part of, ISS; IEA; IBA

Genes annotated directly: part of, IBA (11):
ebna1bp2, ftsj3, mak16, mrto4, nip7, nsa2, ppan, rpf1, rrp15, wdr74, znf622

Further genes annotated to more specific terms (1):
noc2l

GO term: preribosome, large subunit precursor
A preribosomal complex consisting of 27SA, 27SB, and/or 7S pre-rRNA, 5S rRNA, ribosomal proteins including late-associating large subunit proteins, and associated proteins; a precursor of the eukaryotic cytoplasmic large ribosomal subunit.
Identifier: GO:0030687
Parent terms: is a preribosome
Child terms with annotated genes: Noc1p-Noc2p complex (1); Noc2p-Noc3p complex (1)
